Organism: Mus musculus
Source: miEAA, miRBase Seed family mature

microRNAs (2):
- mmu-miR-5624-3p
- mmu-miR-6540-5p

microRNA set: UAAGGCA
